microRNA set: triokinase activity (GO:0050354)
Species: Homo sapiens
Database: miEAA, GO Annotations indirect mature

microRNAs (13):
hsa-miR-4790-5p hsa-miR-4423-5p hsa-miR-4524b-3p hsa-miR-1182 hsa-miR-4524a-3p hsa-miR-8055 hsa-miR-4315 hsa-miR-3672 hsa-miR-6864-3p hsa-miR-744-3p hsa-miR-129-5p hsa-miR-26b-5p hsa-miR-6501-5p
